SP7 mouse
Mus musculus, Enrichr library TRRUST Transcription Factors 2019

Set type: curated targets of a transcription factor
Resource: https://www.grnpedia.org/trrust/

Genes (17):
- Bglap2 (bone gamma-carboxyglutamate protein 2)
- Col5a3 (collagen, type V, alpha 3)
- Sost (sclerostin)
- Satb2 (special AT-rich sequence binding protein 2)
- Col5a1 (collagen, type V, alpha 1)
- Ifitm5 (interferon induced transmembrane protein 5)
- Bglap (bone gamma carboxyglutamate protein)
- Mir93 (microRNA 93)
- Dkk1 (dickkopf WNT signaling pathway inhibitor 1)
- Sp7 (Sp7 transcription factor 7)
- Ibsp (integrin binding sialoprotein)
- Dmp1 (dentin matrix protein 1)
- Vegfa (vascular endothelial growth factor A)
- Ctnnb1 (catenin beta 1)
- Spp1 (secreted phosphoprotein 1)
- Dspp (dentin sialophosphoprotein)
- Gja3 (gap junction protein, alpha 3)
